Organism: Homo sapiens
Source: SMPDB, Enrichment Map gene sets

Genes (20):
FGG, KLKB1, F7, F10, FGB, F2, F3, PLAT, F8, GGCX, PLG, F11, VKORC1, COL1A1, F12, FGA, F13B, F5, F13A1, F9

Pathway: Phenindione Action Pathway
Identifier: SMP0000655
